NR2F2 (nuclear receptor subfamily 2 group F member 2) (part 3 of 8)
Homo sapiens, GTRD 20.06

Method: at least one ChIP-seq meta-cluster of the factor in the promoter, -1000 to +100 bp from the transcription start site

Bound genes, continued:
ENSG00000241556, AC112220.2, CLTB, SBDSP1, ENSG00000226944, AC118553.1, TRIM3, ENSG00000235151, TMEM60, MDH1, LGI2, CKS1B, ZNF8, ENSG00000273249, ENSG00000225173, GMEB1, ENSG00000259579, YRDC, CAMK4, PPP1R26-AS1, ENSG00000250684, CIDEB, PRPF4, RNU6-1222P, ZNF26,
ENPP2, MIR4515, GFOD1, DALRD3, ENSG00000280351, CDH13-AS2, ZBTB43, USF2, FASTKD3, ERBIN, ABI3, DENND4B, RTP3, TMEM234, LINC00898, ALCAM, CASP10, ENSG00000270587, HID1, MRRF, RDM1, LYSMD4, ATP1A2, SPACA9, SH3GLB2,
SLC24A1, ENSG00000256982, PRUNE1, ENSG00000235438, SAC3D1, BTN2A2, NDEL1, TMUB2, PDE7A, KRT13, MATN3, TLK2, SLC25A20, CES3, POU4F1, ALKBH3, ARPC5L, VBP1, AC073530.1, F11, CYP4B1, IFNL2, AP000879.2, AL121759.2, LINC01970,
LCTL, ENSG00000272410, PKP3, LINC01985, UBA52, ENSG00000283390, ENSG00000267583, AC016586.1, HPCA, ZBED5, RPP30, MIR6081, AC244250.1, HNRNPA1P57, RAB34, TF, CTRB1, CEP83, HAUS6, BICRA-AS2, PNPT1, AP001107.3, FBXO6, PRKN, MT-ATP8,
LINC01582, LINC02611, ENSG00000252409, PCBP1, ENSG00000206120, ZNF876P, MTHFSD, KAT7, TMEM223, ENSG00000199927, LRRC8C, PXDC1, PPT2-EGFL8, FHL1, PLEKHA6, COX5B, CTSV, OR1K1, GBX1, ZNF25-DT, GGT5, SEC62, NPHP3-ACAD11, C20orf96, MANF,
RPP25L, EEIG1, SLFN11, USP6NL-AS1, ACOX2, GASK1B-AS1, ADHFE1, ADCY6, ABLIM2, ENSG00000178636, BCL2L12, MAP7D1, FYCO1, NBEAL2, KIF20A, SPAG9, TUBG1, RCE1, LINC00570, KDM1A, NATD1, SNORA80B, RUMY1, POTEI, MFSD11,
LINC02377, ARHGEF33, ENSG00000224550, RABGEF1P1, FUOM, SDHAP1, ARPC1B, ENSG00000234261, CTHRC1, DPP4, ENSG00000237945, CAV1, LOC105378482, COX7C, ZNF84-DT, AHNAK2, GOT1, ZNF184, CARM1, ENSG00000258691, MMP24, MBOAT1, AL161891.1, MSH5, CDH1,
MYO1E, ENSG00000245281, IRAK4, PPP2R5D, MYEF2, TRIP4, MRLN, KCNK2, HMGN1P9, IKZF3, AFG3L1P, MYL6, RNU6-1231P, MORC4, PRMT3, ENSG00000248101, RNU6ATAC30P, RPL21P110, OR6C1, ENSG00000277327, AC011498.6, IFI35, NOL12, CTSF, NOXRED1,
DPP3, IFFO1, PCBD2, ENSG00000267385, GRK1, ENSG00000240761, PKIG, MIR4259, CDK16, ENSG00000257767, RHBDL3, RIMOC1, TRPM2, ENSG00000250678, TMPRSS6, RTEL1P1, RPS6KC1, CCER1, LBHD1, TCF7, FAN1, MEPCE, MAP3K6, TMT1A, ERMP1,
NAA16, PDF, CTC1, JMJD8, DNMT3A, PDZD2, RETREG1-AS1, CMTM3, CCDC73, WASHC3, LOC105373373, CDC7, YBEY, RESF1, PTHLH, HILPDA, CTH, PALLD, RPL7P19, CFHR5, FANK1, LINC03099, MSANTD4, ENSG00000253454, COPE,
AL031008.1, VEGFC, HLX, ENSG00000279916, DRC4, AIPL1, NCBP2, ENSG00000274760, UGCG, RBBP7, AL592402.1, AL122035.1, MAMLD1, ENSG00000255508, SIGLEC15, THAP2, UMAD1, GALNT17, DAZAP1, EPB41L5, AP000757.2, COA8, PPA2, ENSG00000245750, ARL13B,
ENSG00000251273, CNOT3, ZNF700, RPL3, TLX2, CACNA1I, MIR200CHG, TTC16, CSTF1, LRRC52-AS1, ENSG00000262759, STAB2, ENSG00000180172, ENSG00000263146, YWHAB, PLVAP, ASRGL1, SNORD27, ENSG00000251445, ZNF829, NALCN, EWSAT1, TPT1, RNF6, KRTAP1-5,
ENSG00000230731, NINJ2-AS1, HDDC2, FOXJ3, ENSG00000261130, ENSG00000257052, TMEFF1, NFYB, PDCD4, CCS, AC025280.1, CANT1, TRHDE, AL049780.2, AC073842.1, GUF1, PANO1, ADGRE5, CREB3L4, CARD10, PPM1N, ENSG00000235102, REXO4, IL15, ENSG00000247317,
AC084083.1, SYK, ZNF692-DT, QRFP, TK1, TNNT2, LRRC8A, DPH1, BANP, C6orf89, OMA1, AP006621.1, LOC100130612, MIR125A, EEF1GP6, ZNF468, ARHGEF11, LINC00336, PEBP4, AC012676.3, EMC1, URGCP-MRPS24, CHAT, CHLSN, ENSG00000226510,
ENSG00000258653, PRSS36, RDH5, PLEKHD1, ARL11, RIGI, MIR3124, ENSG00000215478, CD160, MCM2, LLPH-DT, NOP14, SYCE1L, SP3, AC067747.1, LGALS9, BTNL9, PHTF2, CAND1, RAB30, DNAJB11, MIR3131, LZTS1, KCNJ10, LOC100420514,
CLDN24, AC025766.1, MIR4767, ENSG00000224713, HES1, AACS, MTRFR, LOC105370586, TWSG1, ENSG00000268942, CFAP97P1, GLRA1, PPP1R14C, AC090150.2, ITPA, LOC124900202, MTUS1-DT, TMEM126B, PHKA1, VAMP7, IKZF2, C1orf210, HOXA-AS3, LINC01947, ENSG00000276418,
EXOSC6, MIR4277, ALDH6A1, AC006960.3, GCHFR, RPL7P57, EIF2B2, UBE2L3, TRIML1, KLHL21, TRIB1, ATP6V0C, TMEM147-AS1, ENSG00000277922, DRC3, ENSG00000281369, ENSG00000179082, TYW3, LILRB1, GTF3C1, MIR616, MKRN1, ZNF12, ATL2, HIVEP3,
ASPN, THBS3, BOLA1, SAP30-DT, SUDS3, SDR42E1P2, TNFSF4, ENSG00000254479, CITED2, S100A5, TSPAN1, LAT, HMGB2, AC130456.4, CYP17A1, NOP16, ENSG00000230154, OCSTAMP, ZNF326, MIR4740, ENSG00000279665, POLR2M, AL683813.1, UBA6-DT, AL137796.1,
RN7SL395P, M1AP, NOC2LP1, AHSA2P, ENSG00000278934, ADGRA1, EXD3, ENSG00000280367, C2orf69, PDK1, IFT56, NUP58, TBCA, HMGCR, FAM218A, SSBP2, TPTE, UGDH, PSMB1, Z94721.1, ZBTB45, RNU6-2, MYRIP, SMCO1, CLDN9,
LINC00857, PRR15L, AC073046.1, ENSG00000239881, APOLD1, DDHD2, ENSG00000253893, EIF3G, AC027279.2, AL589990.1, AGPAT5, SSNA1, ENSG00000228506, EIF3M, EDDM13, CYP24A1, PSMD7-DT, PCAT5, YIPF7, LINC01278, FAM169A, GNRH2, ENSG00000261459, DCXR-DT, AL592464.1,
LYSET, ENSG00000224093, CTNNA1-AS1, AC097532.2, NDUFA7, C2orf68, PABIR3, ENSG00000230710, TAT-AS1, EPHA3, GAREM2, TRIM5, COBLL1, ENSG00000230955, H1-0, AL513523.3, CDS1, WDR20, VHL, GIMAP6, MBD6, VSIG2, CAPZB, ENSG00000232185, TAGLN3,
SYT6, LOC105369908, ENSG00000260908, MIR3199-2, SPARCL1, MIR1250, ENGASE, LRRC37A17P, ARAP2, ENSG00000227814, SLC15A2, OTOP3, ZNF484, CD3G, FADS6, ADGRF4, RFTN1, PIGW, NRIP1, ENSG00000253181, NBPF17P, HTRA2, ENSG00000256514, MEDAG, TRAM2,
AL162386.2, ENSG00000229468, ENSG00000239911, RNU6-238P, JOSD2, NBPF12, MIR219A2HG, C22orf39, RAB21, LINC01964, LINC02720, PRICKLE4, KEAP1, MAPKBP1, TTLL4, MIR509-1, UBTF, AC005785.1, CFAP77, MTARC2, SNORD11, FOXL2NB, CNN1, CAPS2, AC026471.1,
PPEF1, METTL16, LINC01780, SCAP, TTI2, ZNF419, MTSS2, NOTCH2, ECD, AF106564.1, NTN5, TRCR1, AP003419.2, ABCD4, SLC35D2, ENSG00000230157, EPN2, TAF11, MALT1, DNAH8, PLA2R1, CALB1, ENSG00000228839, FAM135A, ENSG00000279257,
AC089999.1, FTCD, ADA2, P4HTM, MIR4422HG, IFITM2, USP2-AS1, TSPAN2, MRPS12, PTPRK, C6orf163, ENSG00000232208, RSRP1, ATP2C2, FP565171.1, STAG2, TBC1D16, AC106791.2, GPAA1, ENSG00000273066, AC048382.6, PCF11, RNU4-24P, NOSTRIN, CEP112,
ENSG00000213450, GMPSP1, ENSG00000251215, PLAAT5, ZNF583, ENSG00000253961, RPL7P4, HIGD2B, AC107375.1, VN1R93P, NELFE, PACRG, ANKRD60, ENSG00000249421, MIR4435-2HG, AC010319.3, DNAJC5B, TXNRD1-AS1, FABP5P3, CFAP418, LINC02963, BGLT3, MTUS2, AC005253.1, MCM3AP,
TAGAP-AS1, RN7SL567P, AL355482.1, CHAF1B, MAIP1, SEPTIN7P6, GATA6-AS1, ZNF687-AS1, TTF1, ZC3H4, PARL, ENSG00000270412, ZNF285, CACNA1D, RNU2-59P, ENSG00000240359, NAA50P2, CD226, CTF1, SNORA40B, GPD1, MAST3, GGA1, MRPS25, ENSG00000240875,
SNTG2-AS1, EHBP1, SSBP3P5, ISCA1, VPS37D, MRPL44, ENSG00000256861, LINC00311, MIPOL1, CRISP3, PRG2, CDKAL1, CUTA, MACO1, AKAP7, RPL37A-DT, ZFYVE16, RNA5SP95, YY2, AGTPBP1, TBC1D17, TCTN2, LINC00668, PUF60, PYROXD1,
RGS7BP, ZP1, TRMT10B, USP10, ANKRD27, AP4S1, PLK1, RASSF3, KRT18P29, FAM86EP, LSR, NGDN, SERPINE2, ANKRD22, ENSG00000228146, BMP7, IFFO2, TRMT11, EIF2D, ENSG00000280405, MIR4479, ENSG00000259755, SRPK1, TBC1D10C, PRPF3,
MIR6783, ZNF639, VDAC1, GAPDHP62, LINC02432, FGF13, HISLA, TCERG1L, C9orf153, ENSG00000250519, SCG5, GATA2, LNCMB1, PLXNC1, TM7SF2, RARG, LYPD6B, ENSG00000279409, ENSG00000273784, HMGB1P50, TXNRD2, RN7SL75P, NAV2-AS3, AC090922.1, ENSG00000280335,
PCNX3, ENSG00000261471, OR13Z3P, ENSG00000276141, GAL3ST1, AC034229.3, NEK6, H1-2, ENSG00000235069, ZNF677, STK38L, CENPV, ENSG00000214796, VRK1, DECR1, NIT1, LUC7L2, IKZF5, APPBP2, CHAD, ENSG00000215447, ZNG1A, GAPLINC, NPTN, ENSG00000230183,
ISOC1, PLD2, RFX5, PBLD, CCDC90B, ENSG00000248999, CREB5, G3BP2, UBXN10, SLC35B3, ODF2-AS1, C2CD5, CSPG4, AL133304.1, PPP1R14B, CSNK1G1, GMEB2, MIR6771, PPP1R14D, ENSG00000270739, ENSG00000181097, RANBP6, NT5M, CFAP410, KLHDC10,
CARD19, ZNF699, DYRK4, AAK1, PMFBP1, HEATR5A-DT, ZNF638, AC100835.1, MIR4484, ENSG00000270024, CLDN23, BMP4, AC068473.5, MT-TK, NAV1, ENSG00000181135, TMEM8B, ENSG00000280377, FBXO45, PSMD8, RPL9, ATP6V1G2-DDX39B, GPR137B, ZNF20, SEH1L,
PSMA8, LOC105370024, FPR2, SYT9-AS1, EDN3, COSMOC, LY6K, AC005277.2, FERMT1, AL391262.1, ADCY5, SYT9, NABP1, POU2F2, AC008443.4, AFAP1L1, KIAA0586, CHCHD10, GFI1, SLC10A5P1, AL117335.1, TP53I3, RPS19, RIOX1, AC097372.1,
RANBP2, NRN1, SNAPIN, NSL1, RPL23AP10, LRBA, NFKBIL1, AC007036.3, ENSG00000258082, FAM107B, ENSG00000188185, ZNF280B, ADAM15, AL592295.4, SLC30A3, KRTAP5-5, DAB1, AL592146.1, CC2D1A, RPP14, DLGAP1-AS5, CENPN, BRD7P2, RNU6-789P, AC009063.1,
ENSG00000233683, AUTS2, ENSG00000270610, HOOK1, CYTH3, RNU6-120P, DUSP23, ENSG00000253549, LHX1, SNORD115-11, ENSG00000254271, KCNC3, SLC39A14, RASGRP2, RER1, MRPS33, ENSG00000256540, ENSG00000213386, SOX12, KIF22, SNORA70C, ENSG00000270332, RTBDN, RDH10-AS1, MIR4458HG,
ARHGAP36, SRSF3, BCL11B, PKIA, VAMP1, ENSG00000252211, SLC52A3, RPL21P71, GDF11, CPXM1, AL033384.1, AL663074.1, TUBE1, ZBTB25, KCNT1, AC132219.1, POU6F2, CYP4F3, DHDH, ENSG00000279352, NOL3, AC021733.2, HLA-DPA1, RNA5SP19, KCNH4,
MIR3074, AC008592.2, SPSB4, TTF2, SLC43A1, POLR1C, AKAP13, CILP2, LOC107984643, ENSG00000280233, ENSG00000262294, AC026803.2, ENSG00000266373, PRDM10-DT, POLA2, RILPL2, CRABP1, ANGPTL1, ARHGAP28, ZNF398, CAT, ENSG00000250362, MFAP1, ZNF212, WDR6,
SLC25A29, INSM2, GYPC, NAXEP1, RNU6-1220P, CTSB, TMEM43, CIROZ, OAZ1, ENSG00000258301, ALPG, GRK5-AS1, ZBTB16, SMARCD1, GINM1, AC004801.5, PDZK1, MIR425, KLK5, MAPKAP1, MCCC2, ENSG00000266929, FRG1BP, POLDIP3, ZNF8-ERVK3-1,
LOC101927692, SLC27A4, RAB27B, CBS, RNU7-111P, PECR, LOC124900229, ABTB3, XRCC1, TBCK, AL162231.2, NET1, ETS2, HECA, PRAMEF19, ENSG00000227195, MIR4449, AC002310.2, ENSG00000236617, ZNF225, ENSG00000259773, CES5A, C8A, ENSG00000270780, CLEC4E,
LOC102724768, ENSG00000258599, URB1, RPS13P8, GINS1, STXBP2, COPS3, ARRDC3, CDKN2D, WEE2-AS1, HOXA11-AS, DHRS4-AS1, ENSG00000248278, SEPTIN3, APBB2, RIC8A, ENSG00000258741, ENSG00000182057, CSGALNACT2, CELF4, MRM1, ENSG00000257657, SRP14-DT, ENSG00000269921, SLC36A1,
RFXANK, FAF1, ERRFI1, PTPN23, RIPOR1, LRRC41, ENSG00000232728, AC008250.2, SCUBE2, RN7SL471P, DUSP13B, EML2-AS1, NRBP1, MTA1-DT, AC023200.1, H2AC10P, MIR194-2HG, NUDT2, CCDC102A, AL117379.1, TFPT, ENSG00000281676, TRAF2, AC012615.1, ENSG00000148362,
ENSG00000278054, GEMIN8, CHCHD4, PLA2G4E-AS1, C4orf54, MYBBP1A, SMARCA2, AC073896.4, SDCBP2-AS1, ENSG00000248577, ERLIN2, MSI1, LOC105370947, ENSG00000270435, ENSG00000187952, CCSER2, CREBRF, LINC00528, RNU5E-1, SETD9, AC092747.1, PIDD1, ENSG00000214727, PRR7, STRN4,
ENSG00000186854, TXLNA, AC145423.2, UBE2E2, EIF5A2, ENSG00000235512, ENSG00000215483, PIK3R3, ENSG00000249085, MIR7-3HG, ENSG00000266302, PHKA2, SLMAP, MORC2, CPNE3, ABCC5-AS1, TMBIM1, ATF6B, CHIC2, CCNI2, SPA17, DHCR7, SELENOO, BCAS2, ENSG00000228683,
DDHD1-DT, LINC00635, HNRNPUL2, PAF1, LAMC2, PRKG2-AS1, AC023669.1, XIAP, ST8SIA6, SNORD70B, ACVR2B, ENSG00000213453, ALG1L2, AC005597.1, MAF, C6orf62, ENSG00000231566, NEDD4, MAG, ENSG00000232161, LINC01206, PABPC4L, LINC01198, RAB33B, PPCS,
VCL, MORC3, PCDH19, SEMA3A, ENSG00000260537, ENSG00000270255, CPEB1, LEFTY1, ARHGAP31-AS1, ALDH1B1, AP3D1, ENSG00000269471, MBNL1, BCRP8, ELAC1, LINC00486, HDGFL3, CEMIP2, ENSG00000225169, PTPRA, PLBD2, ZRSR2, SEC61A2, UBE2M, FASTKD4,
ZMYND10, PLEKHH1, LMNA, IER5, FBLN1, RPSAP62, AC100786.2, PYCARD, LINC02971, LOC646012, ENSG00000254780, ADGRL3, RNVU1-27, ADAMTS9, MRNIP, NOX4P1, SNAP91, ABTB2, AC007786.2, ENSG00000271340, ENSG00000271163, ZNF724, NEK11, ENSG00000250247, MYO18B,
GHET1, ENSG00000248740, ATPSCKMT, TNFRSF25, HAND2-AS1, PAWRP1, TKT, AC003975.1, TMEM184C, BSN-DT, MIR3929, FEZ2, ACTR3B, AP001267.1, NAPEPLD, AL133499.1, FAM47E-STBD1, STX6, LINC00703, VWA3A, AP005131.4, RAB42, CEP128, C19orf18, ENSG00000262681,
APAF1, THOP1, SNORD59A, ENSG00000141979, ENSG00000232202, P4HB, RNU6-1090P, RPL7AP63, CCDC68, PAQR5-DT, CCL23, MMP2, TNFRSF1B, ARHGAP21, SMG1, MTO1, ENSG00000205579, EQTN, ABHD17B, ENSG00000275944, SUSD2, SH3GL3, DPEP2, BAMBI, ZSWIM3,
CEACAM16, RNU6-41P, ABCC3, ADAMTSL1, PPWD1, MGAT4EP, FITM1, FHL2, ENSG00000243280, DNAAF6, RPL35, ZNF43, IL17RC, VPS50, ENSG00000232187, ENSG00000255465, ENSG00000279592, AL360169.1, AL158151.4, ENSG00000266202, LINC02590, CGNL1, EFEMP2, MIR3667, ATP6V0E1P4,
HMGN1P5, GRM7, KNL1, AC068831.6, ENSG00000272617, ENSG00000267532, MIR635, NCOR1P2, AC005480.1, MEP1A, ENSG00000248903, SIX4, EVI5L, ENSG00000257956, ENSG00000270321, PTDSS2, SCARB1, UHMK1, ENSG00000251279, RPS3, FAM24B, SLC15A1, AKT2, TTLL5, MB21D2,
MNX1-AS2, RBM15-AS1, CHIT1, EVX1, FOXK1, IVD, TMEM138, ENSG00000159712, MIDN, NSUN3, ENSG00000254979, PDE3B, AL353708.3, AP000781.1, SBF1, LRP11-AS1, ZFAND2B, MIR199A1, VPS13B, EP400P1, SPATA33, PALM3, EVPLL, AKNAD1, SDE2,
ENSG00000232736, ACTR8, LRP8, ENSG00000262703, CNTNAP2, AC136475.3, TTR, ENSG00000220483, SLC25A48, LOC124904522, ENSG00000260170, RN7SL326P, UBE2E3, POLR2F-AS1, BRINP2, AL138760.1, ENSG00000223398, AP003717.1, C1GALT1C1L, RPS10-NUDT3, ENSG00000259371, CKAP2-DT, ENSG00000249943, ADM2, FBXO2,
OIP5-AS1, AC008870.3, ZNF616, MIR6881, LOC124906144, AL022322.1, SLC25A48-AS1, RYR2, GSR, DNAJC18, ENSG00000233766, LRPAP1, ENSG00000270891, SLC12A2, AC000120.1, ENSG00000237758, SLCO3A1, ENSG00000166984, TTLL6, H2AC17, SNORA73A, PRSS51, RNF11, DNM2, MDH1B,
RNU4-80P, VPS28, ENSG00000237586, ENSG00000276991, MAPK10, ZNF337, ZRANB2, FSIP2, AC009097.4, TPGS1, MT-ND6, SDAD1P1, SCGB1D2, KLF9, ENSG00000124593, ZNF546, PTOV1P1, HSD17B11, CCDC51, MRPL52, GLIS3, C19orf48P, ENSG00000269533, CHMP6, DMRT2,
HINFP, LINC01056, ZNF529, AC127537.1, RN7SL520P, LAMA2, FBXO43, FDXACB1, TMEM59L, MED25, RUSC2, RPL6P29, ENSG00000272172, TATDN1P1, RBM22, EID1, MAL2, ENSG00000249689, ZKSCAN1, IGFBP3, LYSMD1, AC012485.2, GABARAPL1, SLC43A2, NMTRQ-TTG12-1,
FBXL9P, BRWD3, ENSG00000278948, GML, TRIM45, LINC01293, FMNL1, CDC20, ILDR1, AC091062.1, ENSG00000283549, CDC42EP5, NIPA1, MIR1258, LRWD1, UQCC4, SHISA3, ATP8B2, CCDC57, MSL2, ATP11A-AS1, SCARA5, CBLN2, ENSG00000259066, COL9A2,
FAM43A, WDR82, LOC124900538, PALD1, TPTE2, NXPH1, H2AC21, ENSG00000271857, RPS7P1, ALPK3, SLC45A4, XPOTP1, SCAT8, CCDC3, AMMECR1L, NDUFA9P1, PPP6R1, RNF32, ENSG00000251623, PSMG2, MIR4437, RPL7P7, PDHB, AC009495.3, GSK3B-DT,
PODNL1, CHP1, S100PBP, CAMK2G, RASGRP4, NLRP5, HOMER3, RPL31P5, SF3B4, RADIL, PRR5, LOC105369728, HMBOX1, NDFIP2, OAF, FABP5, TMEM190, SRP9, RN7SL192P, TAF1A, H3P31, ABCC10, SMAGP, SMIM7, GNAI2,
TMPRSS13, PPP1R3B, LINC01572, RPL7AP82, ATM, FAM76B, TM4SF5, MAPK8IP2, LOC105375341, ZNF260, SEC24B, SLC7A2, NCBP1, ITGA1, HSPA1B, ART5, MIR4430, HPX, FXYD4, GMDS, RNU6-1017P, SOWAHCP5, AC087190.3, ZNF41, CXXC5,
PRSS16, LKAAEAR1, CNOT6L, ECPAS, PSMD8P1, TPM4, AL358473.1, FLT3LG, ENSG00000258529, AC108002.1, CSMD2, SERTAD2, MCF2L, ENSG00000263219, ENSG00000224361, LBHD2, MZT2A, SMIM5, ENSG00000264772, AC015802.4, SNORD41, ENSG00000234193, KLHL18, NOL10, GALNT15,
PTPRE, DNPH1, TCEA2, ENSG00000259242, MIR31HG, TAOK3, GRTP1-AS1, KAT2B, GSTM3, TMEM151B, CTBP1-AS, VKORC1L1, USP35, MCM9, CYP2T3P, AC022400.4, POLRMTP1, EXT1, CLEC4OP, KAT6B, MTND1P3, CS, ENSG00000223774, ENSG00000249176, ENSG00000280303,
ENSG00000234766, LOC391092, ANKRD63, ENSG00000253563, TNFSF12-TNFSF13, AP000936.1, NAA40, Z82244.2, ENSG00000182347, NPB, GIPC3, MBOAT2, AL132712.2, TMC8, RCC1, ENSG00000254554, EXTL3-AS1, THOC7, LINC00523, RAPGEF3, RPL21P83, LGALSL, BLOC1S5-TXNDC5, CTSD, ENSG00000235240,
NFKBIA, ABHD14B, AC008738.3, KANK4, HLCS, USF1, RNF115, ENSG00000263627, IFNA1, ENSG00000262248, HMBS, ROBO4, ENSG00000230882, RNASEL, TRA2B, NRG4, DOK7, ACAN, MICU3, CCNJL, AQP7, ENSG00000283577, RNU1-93P, NSMF, SCFD2,
MVB12A, AC114341.1, PTMS, SPAM1, ADSS1, LRRC3-DT, DNAH5, SMC6, HORMAD1, AKAP2, SURF2, POLR2D, ENSG00000283147, RPS6KA3, ENSG00000241636, MED24, AC114956.3, AHI1-DT, ENSG00000233703, CCN4, ENSG00000236591, XYLT1, FLI1, PLEKHN1, GLRX5,
AC092653.1, RIIAD1, ENSG00000233225, AC063962.1, SLC47A1P1, ENSG00000278441, AC100821.2, KIF17, ACVR2A, GCNT1, CARHSP1-DT, MT-CO1, SLC7A10, PTPRB, ZNRF3-AS1, METTL26, RBPJL, ENSG00000272980, ZNF576, SCNN1A, PCNP, ZNF843, ENSG00000267858, LINC01703, ENSG00000186047,
ENSG00000259763, SLC38A2-AS1, NUBPL, ATG4C, PNPLA3, MIR3195, ENSG00000273171, ZSWIM5, LOC124905134, ENSG00000215110, ENSG00000232249, HERC4, ERO1A, HAP1, LPAR2, HMGN3-AS1, AC019103.1, WFDC13, ENSG00000241532, RXRG, ENSG00000258592, AQP4, RHAG, RNU6-724P, HECTD1,
LDHA, ENSG00000213946, SETBP1-DT, EXOSC3, LOC101926907, MME, LOC105371083, ZNF704, ATP8B3, LRRC71, RELN, AC010998.2, FBXO42, PROS1, REXO2, ENSG00000226970, TFR2, HSCB, CDKN2C, EVC2, ENSG00000225078, LOC100652967, ENSG00000258887, TRIM33, ING1,
RGS9BP, SEC13, MIR933, C11orf96, ZXDC, AC008667.4, AGAP2, SLC35E4, HAUS1, NAXD-AS1, LOC124903619, ENSG00000268148, LINC01266, TXNL4B, AC010531.3, ENSG00000232909, RAD17, CCRL2, ZNF76, TTC1, SH2D6, UTP4, TCF15, PPIG, FAM163B,
UCHL1-DT, CRCP, ENSG00000280331, TRIP13, AC135050.5, AC093334.1, NOL9, JAKMIP2, ELOBP2, CYP2E1, ENSG00000228450, SULF2, ENSG00000224086, ACKR3, MAN1C1, ITGB5, RPL11, SLC35F3, CTRB2, GPR153, STOX1, ALKBH3-AS1, TSPAN11, ENSG00000281420, EFHB,
LOC100421116, ENSG00000249096, ENSG00000280113, ZNF280A, PYROXD2, ERN1, MECP2, EPB41L2, PRR25, MCHR1, COL2A1, NDRG1, KRABD5, PAWR, AC106820.4, SPECC1-DT, RNU6-1162P, RNU4-1, ENSG00000198454, AGPS, GLS2, CHRNA10, BEND4, AC097381.3, AC079031.1,
ENSG00000275033, KBTBD3, CCPG1, FADS1, SLC22A16, MIR3622B, RPAP1, ANAPC4, ENSG00000251161, CRLF3, ENSG00000276771, AP000474.1, SOX7-AS1, HGFAC, TMCC3, PLCE1-AS2, AL353651.1, DEAF1, B3GALT4, ZNF496, SLC2A1, EFTUD2, IDH3B, AC103702.1, UGT2A2,
LOC105371062, DNAH10, AL049794.2, AC078980.1, ABCC6, H2BC26, AL391069.3, PSD2, SIGLECL1, SLC7A8, ENSG00000281674, SETD4, AL450344.2, ENSG00000279488, SELENOM, LCK, DNAH11, WDR12, TNS2-AS1, BMF, TTC14, LINC03013, ENSG00000235174, HMGCS1, ENSG00000229357,
DCDC1, RECQL5, AC022613.2, ENSG00000227001, ENSG00000279992, RN7SL160P, ENSG00000230137, ENSG00000230626, AC009961.1, CBFA2T3, ARHGEF38-IT1, MTHFR, ERLIN1, PEMT, TMEM132C, LYPLA2, PIGM, SDC3, CDC42SE1, ZNF518B, HSPA2-AS1, ENSG00000206828, CREBL2, MST1, P2RX7,
ENSG00000253582, H4C2, CEND1, IFTAP, TP53BP2, TMEM165, EIF4H, ENSG00000251685, KATNB1, BCL7C, TTC3, ENSG00000236847, TCF20, SIRAL2, VAT1, NR1H2, CELA3B, RPL31P22, TOMM20L, GBF1, ZNF318, TYSND1, CEP250, RNU7-10P, AC102953.2,
AL118522.1, LINC01124, MTCO3P12, ENSG00000233038, ARHGEF2, ENSG00000255226, B4GALT7, RRP9, CA4, ILK, KRT31, RNF19A, CHST10, SOWAHA, ENSG00000255409, AC087612.1, AC104036.1, SLAIN1, PPP1R3F, ENSG00000251254, AC108058.1, SURF1, TBX10, PPP1R15A, SCN7A,
GPAT4, OR7E47P, EBLN3P, PELI3, ENSG00000275001, PEX3, ENSG00000281159, OTUD6B-AS1, ENSG00000213159, JKAMP, LOC124900361, GALNT4, DUSP10, POU3F2, LOXL3, SRD5A3, SLC35H1, P2RX6, ENSG00000225422, SLC9D1, IARS1, CPE, TFF2, AC073343.2, AC023632.6,
NOCT, ENSG00000213160, AC006003.1, ENSG00000224647, ZBTB38, LRRC51, ENSG00000166848, ABI2, HIF3A, NEK7, MIR802, ACO1, OCIAD1, COL11A2, OR1J1, SRRM5, USP7P1, M6PR, NDUFA5, ENSG00000234548, LRSAM1, MIR5088, TSLP, ZNF319, CLCA1,
SLC34A1, BLTP3A, TBC1D2B, SDC4, ENSG00000236333, SSR1P2, H2BC15, LRCOL1, LOC100419503, LINC01215, DNAJB1, KIRREL1, BRD3OS, VAMP4, NLRC5, ENSG00000243583, ENSG00000239763, ENSG00000219682, AP005271.1, ADAM29, COX6C, CYP3A5, POLD2, KIAA0319L, MTA1,
CLCN6, AGMAT, AC082651.4, RPL17P43, EIF4ENIF1, AL157904.1, HSD17B8, ENSG00000242440, RNU6-1291P, MIR550A1, LOC100421465, FAM161B, AC005779.2, CIMIP5, ENSG00000253299, TMBIM7P, MON1A, AC092143.2, NCBP3, SUGCT, ADGRG7, RPL34P1, KRT73, THAP7-AS1, AC129492.2,
AC025031.3, ENSG00000224128, ENSG00000247049, LOXL2, ENSG00000271101, DNAH14, TARDBP, PDE4B, CEBPA, RPL36P12, ENSG00000280340, ZNF160, ENSG00000237308, ENSG00000242136, YIPF3, DCK, ENSG00000223935, MZT1, SEMA4C, STAMBP, CGRRF1, RN7SL445P, ANKS6, DCAF13, PSG9,
WDFY1, MIR548AU, SNORA9B, ENSG00000064489, RTN4IP1, B3GNT4, ZDHHC1P1, ENSG00000280182, CRY2, AC084211.1, LPAR6, KDELR1, BRIX1, AKIRIN1, ASTE1, CAPRIN1, AC007292.2, ENSG00000260347, MAFA-AS1, TMEM51-AS1, THBS4-AS1, ADAM23, GAP43, RSPH1-DT, RPS6,
MTA3, LINC00937, WFDC3, MRPL15, LOC613206, MCM5, PGAP4, FAM124A, KREMEN2, ZNF487, RBBP8, ENSG00000228286, ANXA5, RNA5SP324, ENSG00000262408, ATP6V0D1, NUDT19, SEMA4A, MIR1293, BEX5, USP6NL, ENSG00000166104, CAMK1, MINPP1, ENSG00000235775,
DUSP9, AGO3, MCMBP, PLCB3, CMC4, RAI1, LINC02321, SP110, ENSG00000235200, LAMTOR5, TUT1, RAB11B, LINC03009, RN7SL429P, MYO3A, ZNF384, AC093904.1, PCDHGA7, ENSG00000259867, LOC124904795, KIF1B, CCDC169, PPP2CB, SGK3, NBPF3,
ENSG00000214089, RNU6-378P, NKD2, NUDT4, LETMD1, AC022087.1, C2CD2, SMUG1, GPR107, ENSG00000259615, AC025271.3, GPR160, MOGAT3, NUTM1, NFKB1, AL442128.2, RIMKLA, MELTF, GPR157, EIF4A3, POMP, PCIF1, NRIP3-DT, ENSG00000261717, MIR4497,
HIPK1-AS1, OXNAD1, ENSG00000261353, CLPB, SMS, ENSG00000226986, RNF139-DT, MIR7976, NME6, AIDA, LOC101928782, ENSG00000271462, RPL36A, EPCAM, MGAT2, ADCY9, ENSG00000271576, OTUB1, ZNF345, ENSG00000203761, TCF4, AKTIP, ATP9B, UPP1, ERCC3,
ENSG00000271275, AFP, VIPR1, PDP1, ANKRD40CL, ENSG00000258404, AC145207.2, ST20-MTHFS, C1QTNF9B, LRRC75A, CHMP1B, UBE2F-SCLY, INSYN1, EPHB4, KCTD15, ABCE1P1, KASH5, CYP26A1, MTCO2P12, LSM11, ABHD1, C1QL3, AF111167.1, AC015795.1, H4C3,
DNAJC9-AS1, MGST2, HYAL1, ENSG00000278913, PPP4R1, ENSG00000260223, ST14, TMCO4, RHNO1, RAB8A, ENSG00000261220, CHRNB4, EAPP, ENSG00000261423, JOSD1, ZNF567, AL137060.3, FRG1-DT, RFK, SPRYD3, BNC1, MYBL2, CHMP4A, ENSG00000237704, ENSG00000280187,
CERT1, ENSG00000233143, ENSG00000270710, ENSG00000249774, TNRC6C-AS1, AC079584.1, RAD51-AS1, SLC38A7, DHX9, ENSG00000255045, LINC00452, MACROD1, PUM3, H3C12, TUSC1, ENSG00000269737, GCAWKR, GLA, RBM33-DT, LINC02130, ENOSF1, ABCA17P, RNU6-862P, CCNL1, NLRP4,
ZNF540, HIVEP2, IGSF3, SPTBN1, AC008622.2, PKN1, FIBCD1, MCM8-AS1, AC005393.1, RNA5SP246, USP31, SLC6A8, RPL39L, KIAA1586, SERPINC1, ENSG00000233396, ABHD2, SORBS3, CCDC12, C5, LOC102723324, ENSG00000250980, PRPSAP1, RNU6-506P, ENSG00000283602,
ENSG00000280603, ENSG00000226549, AP001107.5, GLMN, PPBP, VN1R38P, USE1, TMEM106A, API5, AC106744.1, CPA4, COG6, CDC20B, AL050343.2, CHIC1, RAPGEF6, ACKR5, PIERCE2, LYVE1, FZD10-AS1, SLIRP, ENSG00000280318, GLMP, RPS3AP22, AFG2A,
ITGB3BP, PACRG-AS1, RPS2P49, MAP2, ENSG00000264834, DUSP14, IRX5, ZNF561, ATE1, GATA5, MCRIP2, PRADC1, BAG6, KIF9, ENSG00000280138, SYS1-DBNDD2, ALDH3A1, PROZ, ADAMTS7P3, FAM86B1, PIK3R4, B3GAT1, MRO, PRKRA, HDAC6,
KDM5B, NCKAP5L, MKI67, MYH3, PRIM2, ENSG00000256725, MED15P3, LINC01089, CDH3-AS1, PSD4, CLN8-AS1, PDS5B, PAQR9-AS1, RPL7P1, ENSG00000235058, SNORD54, LIMS1, AP3B1, KRT8, ENSG00000272724, AP1B1, RNF26, MIR141, RPL17P27, USP49,
AC124283.1, XPOT, PLAC9, NEAT1, NXPE3, NEK1, ENSG00000271608, ENSG00000271063, HRH1, ENSG00000279362, HGF, DPP10-AS1, MIR1915HG, SYNRG, PPP5C, PTPRD-DT, SNORD48, AC016735.1, FMOD, COX14, CEP85L, DAND5, ENSG00000225746, ARK2N, RNF217,
ENSG00000225931, HEXD, ENSG00000260608, ENSG00000272888, SENP5, SLC39A3, GAB4, ENSG00000243479, SNORA11B, INO80, CLPTM1L, NDFIP2-AS1, CSTF3-DT, ENSG00000275589, COG7, PROB1, IWS1, ENSG00000254699, ENSG00000271150, MECOM, ENSG00000240131, NENF, SNRPA1, AL049536.1, FGF14,
ENSG00000235636, STK36, KDM7A-DT, NUFIP1, ZNF785, FOXD1, PLEKHO2, ELMO1, CH25H, ENSG00000226098, LINC02862, BMAL1, LOC124900186, PGS1, SYT14, ENSG00000228111, ENSG00000279320, H2BC13, LOC124906348, SNX29P2, ZNF530, EHMT1, DENND5B, LINC01152, ATP13A4,
ENSG00000277492, SYNE2, DUSP28, EPHA10, ARL2BP, VPS51P10, PELO-AS1, RNU7-41P, HACD2, KIF27, SH2D7, ENSG00000282836, COCH-AS1, BX284668.6, RNU6-1223P, TLR4, LYRM1, AC084030.1, ENSG00000270562, PUSL1, SLC25A10, DANT2, MIR3150BHG, TOMM34, ENSG00000250048,
ZNF252P-AS1, NUP153, TSSK2, RHOBTB2, POLE, NLRC3, CALML3, SMIM14, AC084116.2, ADAM11, WWTR1-AS1, TSPOAP1, ZCCHC12, PNPLA7, HSDL2, ZNF780A, FAT1, NFE2L1, ST6GALNAC2, TATDN3, FAM167B, INTS8, NR4A3, C5orf52, ZWINT,
MT-TW, PAQR5, LOC100533852, RAB17, RBBP6, AGER, CD248, ACTMAP, HAL, VEZTP1, C14orf93, SNRPE, ENSG00000223646, MPRIP, ANKRD49, TTK, AL121796.1, AC106028.4, TIMELESS, MADD, FKBP1C, PARD6B, TTC9-DT, AC023389.1, FAM111A,
TSNAX-DISC1, SLCO5A1, HEIH, PRRT3-AS1, ASAP3, EMP1, RNU6-313P, VSNL1, C4BPA, SLC49A3, CCDC15, ENSG00000204670, ZNF341-AS1, CAPN5, TRPM7, NSUN5, SNRNP40, ZNF343, TMIGD3, PJVK, ZDHHC13, RN7SL525P, TOP1, ZNF286B, RAB11FIP5,
LARS1, SHANK2, JARID2-AS1, AC074344.2, RNU6-842P, GPR75, ENSG00000232090, SYT1, ENSG00000254100, CACNG8, ENSG00000251032, U91324.1, RPSAP73, EDAR, RABEP1, ZFP91, LEF1-AS1, SPON1, ZNF433, DRG1, BICD1, DYNLL2-DT, ZNF721, AL355994.3, C1QTNF1,
ATP4B, AC025278.1, CASQ2, ITGA11, ENSG00000250692, RPA3, ENSG00000271959, CBLL1, E2F2, CDK5RAP2, NTRAS, PRKD1, AC092484.1, ENSG00000274310, AC008438.2, ZNF746, CMARR, DVL3, PCDH10-DT, ALG3, SDHAF4, SPC24, ZCCHC10, LINGO1-AS3, PGBD2,
LOC124901521, ENSG00000279513, PTCD1, DCUN1D3, AL391863.1, HERC1, AL356756.1, XKR4, MTHFS, TRIB3, S100A13, ENSG00000258897, AC115989.1, SPINT2, LOC124904542, AC078777.1, RAP2C-AS1, GIGYF1, NEK5, ENSG00000184220, ZNF606-AS1, SH3KBP1, MTERF1, RPS26P9, GAREM1,
MRPL1, RHOQ, TSPYL2, MKLN1, SRP68, KCTD16, ENSG00000283233, DLX4, RASGRP3, AL732314.6, WBP11, ENSG00000255236, BSPRY, NNT, TMEM161B-DT, TEX48, C16orf46-AS1, ENO1P1, RAD54L2, E2F5, STX8, EEF2, AC120024.1, CROCCP2, PTGES2,
ENSG00000225392, UAP1L1, TRAF4, GALNT13, DCTN4, AC138512.1, PIGX, EBAG9, ZBTB24-DT, HNRNPH1, NDUFB10P2, ZNF37BP, ENSG00000273270, SNORD114-2, PLEKHM3, RAET1E-AS1, MGLL, ZSCAN31, AL139424.1, TFAP2E-AS1, ENSG00000278077, CD47, MRPL30, PRRC1, YAP1P1,
RAB27A, CYP51A1, ASNSP4, SNORD42B, AL139099.4, ACSL5, AP000911.1, LINC01679, FKBP9, ADAMTS10, RPL21P116, RXFP3, GDNF, RAB3A, ENSG00000224352, ARFGAP1, ENSG00000279741, ANKRD55, ENSG00000202360, AC104985.1, JSRP1, TNIP2, ACYP2, OTOA, TMEM68,
SNAP25-AS1, LRRC37A16P, PIK3CG, MTLN, SLC35A1, IRGC, ITGB3, MTG1, HOXA10, KRT87P, NPAS3, NUDT9, SGTA, LRRC3B, GDPD1, ENSG00000249149, ENSG00000263809, ENSG00000225365, AL365356.4, LDLRAP1, AC084018.1, LIMA1, PPIAP45, FANCD2OS, HSD52,
AL109614.1, SOFU1, CAAP1, ENSG00000230695, OPTC, MIR4756, KCTD21, BOD1, SLC66A1, ARAP1, GK5, RNU5B-1, CWC22, COL6A2, ENSG00000279086, SYVN1, ILF3, RPS29, ELP5, ABT1, CPQ, Z97192.1, TEX36, ESRRB, AL008733.1,
ENSG00000188365, SNX17, AC097358.2, AC048341.2, MIR4492, RNF14P4, ENSG00000255427, ENSG00000217786, CALN1, UBE2A, SKIC2, YBX2, ABCF3, KIAA2013, MIA2, CDK2AP1, LINC02453, NSD2, AL133232.1, CFAP74, ENSG00000267764, SAMD5, AC013546.1, NEMP2-DT, MIR6889,
ENSG00000256500, EMC8, TLE4, AL451007.2, ZNF407, RND1, ZNF211, SNORD1A, LGALS3, CRYGS, ENSG00000254119, UVSSA, VEGFB, ENSG00000246095, ENSG00000269961, MIR132, ENSG00000253798, AC107072.1, LEO1, ENSG00000204060, CENPBD1P, TMEM37, ENSG00000261232, EIF2S2, SLC30A4,
FAM219B, NUDT21, OLFML3, AC025262.1, MIR7150, ENSG00000255992, MSL3, CDR2-DT, ENSG00000217085, ALB, NPHS2, AC091096.1, ADGRB1, C10orf88B, LOC105373888, TSPEAR, AC126773.6, SENP7, ENSG00000278678, AC093732.1, MOGAT2, SHISA7, NUDT13, AC104187.1, HOXA10-HOXA9,
BBOF1, ENSG00000260493, ZNF442, SYMPK, CATIP-AS1, LOC101927727, CYP1A1, SBK1, GTF2H2C, H2BC21, HCAR1, LOC124900193, KCNN2, LOC100533667, AP000547.3, MOV10, UGT8, AMD1, AL138820.1, ZSCAN1, AP001189.5, BATF3, COMMD9, SGCB, CENPX
